# Ric1-Rgp1 guanyl-nucleotide exchange factor complex

Organism: Xenopus laevis
Source: Gene Ontology annotations
Aspect: cellular component
Evidence codes: IEA electronic annotation

A protein complex that acts as a nucleotide exchange factor for the GTPase Ypt6p, and is required for fusion of endosome-derived vesicles with the Golgi.

Genes annotated directly (2):
- ric1.L (RIC1 homolog, RAB6A GEF complex partner 1 L homeolog): part of, IEA
- ric1.S (RIC1 homolog, RAB6A GEF complex partner 1 S homeolog): part of, IEA

Identifier: GO:0034066
Parent terms: is a guanyl-nucleotide exchange factor complex; part of Golgi apparatus
